Organism: Homo sapiens
Source: Harmonizome dataset HMDB Metabolites of Enzymes
Set type: metabolite
Association: protein-metabolite associations by manual literature curation
Measurement: association by literature curation

Genes (34):
- P4HB (prolyl 4-hydroxylase subunit beta)
- PNLIPRP2 (pancreatic lipase related protein 2 (gene/pseudogene))
- LIPC (lipase C, hepatic type)
- APOA5 (apolipoprotein A5)
- PLB1 (phospholipase B1)
- MGLL (monoglyceride lipase)
- CPT1A (carnitine palmitoyltransferase 1A)
- PNLIP (pancreatic lipase)
- SLC27A1 (solute carrier family 27 member 1)
- CD36 (CD36 molecule (CD36 blood group))
- CEL (carboxyl ester lipase)
- PNPLA3 (patatin like domain 3, 1-acylglycerol-3-phosphate O-acyltransferase)
- APOE (apolipoprotein E)
- APOB (apolipoprotein B)
- APOA1 (apolipoprotein A1)
- LPL (lipoprotein lipase)
- DGAT1 (diacylglycerol O-acyltransferase 1)
- CPT2 (carnitine palmitoyltransferase 2)
- MOGAT2 (monoacylglycerol O-acyltransferase 2)
- PNPLA4 (patatin like domain 4, phospholipase and triacylglycerol lipase)
- LIPG (lipase G, endothelial type)
- MTTP (microsomal triglyceride transfer protein)
- LIPF (lipase F, gastric type)
- MOGAT3 (monoacylglycerol O-acyltransferase 3)
- LIPA (lipase A, lysosomal acid type)
- APOC3 (apolipoprotein C3)
- DGAT2 (diacylglycerol O-acyltransferase 2)
- CPT1B (carnitine palmitoyltransferase 1B)
- MOGAT1 (monoacylglycerol O-acyltransferase 1)
- CES1 (carboxylesterase 1)
- CETP (cholesteryl ester transfer protein)
- APOA4 (apolipoprotein A4)
- PNLIPRP1 (pancreatic lipase related protein 1)
- LIPE (lipase E, hormone sensitive type)

Set: TG(24:1(15Z)/18:1(9Z)/20:2n6)
Link: http://www.hmdb.ca/metabolites/HMDB52080
